deacetylase activity
Bos taurus, Gene Ontology annotations

Catalysis of the hydrolysis of an acetyl group from a substrate molecule.

Identifier: GO:0019213
Parent terms: is a deacylase activity
Child terms with annotated genes: N-acetylglucosaminylphosphatidylinositol deacetylase activity (1); N-acetylglucosamine-6-phosphate deacetylase activity (1); protein lysine deacetylase activity (20); N-acetylglucosamine deacetylase activity (2); O-acetyl-ADP-ribose deacetylase activity (3); heparan sulfate N-deacetylase activity (3)
Aspect: molecular function
Evidence codes: IBA biological aspect of ancestor; IEA electronic annotation

Genes annotated directly (4):
- NDST1 (N-deacetylase and N-sulfotransferase 1): enables, IBA; IEA
- NDST2 (N-deacetylase and N-sulfotransferase 2): enables, IEA; IBA
- NDST4 (N-deacetylase and N-sulfotransferase 4): enables, IBA; IEA
- YDJC (YdjC chitooligosaccharide deacetylase homolog): enables, IBA

Genes annotated directly: enables, IEA (8):
- AADAC (arylacetamide deacetylase (esterase))
- HDAC1 (histone deacetylase 1)
- HDAC10 (histone deacetylase 10)
- HDAC2 (histone deacetylase 2)
- HDAC6 (histone deacetylase 6)
- MACROD2 (mono-ADP ribosylhydrolase 2)
- NDST3 (N-deacetylase and N-sulfotransferase 3)
- SIRT1 (sirtuin 1)

Further genes annotated to more specific terms (20):
HDAC11 HDAC3 SIRT2 SUDS3 SIRT3 MIER1 OARD1 AMDHD2 SIRT5 HDAC9 ADPRS MACROD1 SIRT6 HDAC7 PIGL HDAC5 HDAC4 SIRT7 HDAC8 SIRT4
